negative regulation of Notch signaling pathway
Danio rerio, FishEnrichr library Phenotype GeneRIF

Set type: genes linked to the term through PubMed papers that mention both

Genes (15):
- ebf2 (EBF transcription factor 2)
- neurog1 (neurogenin 1)
- her12 (hairy-related 12)
- mib1 (MIB E3 ubiquitin protein ligase 1)
- mib2 (MIB E3 ubiquitin protein ligase 2)
- her5 (hairy-related 5)
- irx1b (iroquois homeobox 1b)
- id2a (inhibitor of DNA binding 2a)
- her8a (hairy-related 8a)
- edn1 (endothelin 1)
- her7 (hairy and enhancer of split related-7)
- her15.2 (hairy and enhancer of split-related 15, tandem duplicate 2)
- hes3 (hes family bHLH transcription factor 3)
- ptf1a (pancreas associated transcription factor 1a)
- notch1a (notch receptor 1a)
